Organism: Homo sapiens
Source: Enrichr library GO Biological Process 2026
Set type: genes annotated to a Gene Ontology biological process
Resource: http://www.geneontology.org/

Genes (117):
- ABCC10 (ATP binding cassette subfamily C member 10)
- ABCC11 (ATP binding cassette subfamily C member 11)
- ABCC4 (ATP binding cassette subfamily C member 4 (PEL blood group))
- ABCC5 (ATP binding cassette subfamily C member 5)
- ABCC6 (ATP binding cassette subfamily C member 6)
- ABCG2 (ATP binding cassette subfamily G member 2 (JR blood group))
- CA4 (carbonic anhydrase 4)
- CALHM1 (calcium homeostasis modulator 1)
- CALHM3 (calcium homeostasis modulator 3)
- CFTR (CF transmembrane conductance regulator)
- CPTP (ceramide-1-phosphate transfer protein)
- CYB5R1 (cytochrome b5 reductase 1)
- CYB5R2 (cytochrome b5 reductase 2)
- CYB5R4 (cytochrome b5 reductase 4)
- CYB5R5 (cytochrome b5 reductase 5 (putative))
- LRRC8A (leucine rich repeat containing 8 VRAC subunit A)
- LRRC8B (leucine rich repeat containing 8 VRAC subunit B)
- LRRC8C (leucine rich repeat containing 8 VRAC subunit C)
- LRRC8D (leucine rich repeat containing 8 VRAC subunit D)
- LRRC8E (leucine rich repeat containing 8 VRAC subunit E)
- MGST1 (microsomal glutathione S-transferase 1)
- NHERF1 (NHERF family PDZ scaffold protein 1)
- PANX1 (pannexin 1)
- RHAG (Rh associated glycoprotein)
- RTBDN (retbindin)
- SHOC2 (SHOC2 leucine rich repeat scaffold protein)
- SLC13A2 (solute carrier family 13 member 2)
- SLC13A3 (solute carrier family 13 member 3)
- SLC13A5 (solute carrier family 13 member 5)
- SLC17A1 (solute carrier family 17 member 1)
- SLC17A3 (solute carrier family 17 member 3)
- SLC17A5 (solute carrier family 17 member 5)
- SLC17A9 (solute carrier family 17 member 9)
- SLC19A1 (solute carrier family 19 member 1)
- SLC22A10 (solute carrier family 22 member 10 (gene/pseudogene))
- SLC22A11 (solute carrier family 22 member 11)
- SLC22A12 (solute carrier family 22 member 12)
- SLC22A13 (solute carrier family 22 member 13)
- SLC22A24 (solute carrier family 22 member 24)
- SLC22A25 (solute carrier family 22 member 25)
- SLC22A6 (solute carrier family 22 member 6)
- SLC22A7 (solute carrier family 22 member 7)
- SLC22A8 (solute carrier family 22 member 8)
- SLC22A9 (solute carrier family 22 member 9)
- SLC23A1 (solute carrier family 23 member 1)
- SLC25A1 (solute carrier family 25 member 1)
- SLC25A10 (solute carrier family 25 member 10)
- SLC25A16 (solute carrier family 25 member 16)
- SLC25A17 (solute carrier family 25 member 17)
- SLC25A19 (solute carrier family 25 member 19)
- SLC25A23 (solute carrier family 25 member 23)
- SLC25A24 (solute carrier family 25 member 24)
- SLC25A25 (solute carrier family 25 member 25)
- SLC25A4 (solute carrier family 25 member 4)
- SLC25A41 (solute carrier family 25 member 41)
- SLC25A42 (solute carrier family 25 member 42)
- SLC26A5 (solute carrier family 26 member 5)
- SLC26A6 (solute carrier family 26 member 6)
- SLC26A7 (solute carrier family 26 member 7)
- SLC29A2 (solute carrier family 29 member 2)
- SLC2A1 (solute carrier family 2 member 1)
- SLC2A10 (solute carrier family 2 member 10)
- SLC2A11 (solute carrier family 2 member 11)
- SLC2A14 (solute carrier family 2 member 14)
- SLC2A2 (solute carrier family 2 member 2)
- SLC2A3 (solute carrier family 2 member 3)
- SLC2A4 (solute carrier family 2 member 4)
- SLC2A5 (solute carrier family 2 member 5)
- SLC2A6 (solute carrier family 2 member 6)
- SLC2A7 (solute carrier family 2 member 7)
- SLC2A8 (solute carrier family 2 member 8)
- SLC2A9 (solute carrier family 2 member 9)
- SLC35A1 (solute carrier family 35 member A1)
- SLC35A2 (solute carrier family 35 member A2)
- SLC35A3 (solute carrier family 35 member A3)
- SLC35B1 (solute carrier family 35 member B1)
- SLC35B2 (solute carrier family 35 member B2)
- SLC35B3 (solute carrier family 35 member B3)
- SLC35B4 (solute carrier family 35 member B4)
- SLC35D3 (solute carrier family 35 member D3)
- SLC35D4 (solute carrier family 35 member D4)
- SLC35H1 (solute carrier family 35 member H1)
- SLC37A1 (solute carrier family 37 member 1)
- SLC37A2 (solute carrier family 37 member 2)
- SLC37A3 (solute carrier family 37 member 3)
- SLC37A4 (solute carrier family 37 member 4)
- SLC39A8 (solute carrier family 39 member 8)
- SLC44A4 (solute carrier family 44 member 4)
- SLC46A2 (solute carrier family 46 member 2)
- SLC4A1 (solute carrier family 4 member 1 (Diego blood group))
- SLC4A10 (solute carrier family 4 member 10)
- SLC4A11 (solute carrier family 4 member 11)
- SLC4A2 (solute carrier family 4 member 2)
- SLC4A3 (solute carrier family 4 member 3)
- SLC4A4 (solute carrier family 4 member 4)
- SLC4A5 (solute carrier family 4 member 5)
- SLC4A7 (solute carrier family 4 member 7)
- SLC4A8 (solute carrier family 4 member 8)
- SLC4A9 (solute carrier family 4 member 9)
- SLC52A1 (solute carrier family 52 member 1)
- SLC52A2 (solute carrier family 52 member 2)
- SLC52A3 (solute carrier family 52 member 3)
- SLC5A12 (solute carrier family 5 member 12)
- SLC5A8 (solute carrier family 5 member 8)
- SLC75A1 (solute carrier family 75 member 1)
- SLCO1A2 (solute carrier organic anion transporter family member 1A2)
- SLCO1B1 (solute carrier organic anion transporter family member 1B1)
- SLCO1B3 (solute carrier organic anion transporter family member 1B3)
- SLCO1B3-SLCO1B7 (SLCO1B3-SLCO1B7 readthrough)
- SLCO1C1 (solute carrier organic anion transporter family member 1C1)
- SLCO2A1 (solute carrier organic anion transporter family member 2A1)
- SLCO2B1 (solute carrier organic anion transporter family member 2B1)
- SLCO3A1 (solute carrier organic anion transporter family member 3A1)
- SLCO4A1 (solute carrier organic anion transporter family member 4A1)
- SLCO4C1 (solute carrier organic anion transporter family member 4C1)
- SLCO5A1 (solute carrier organic anion transporter family member 5A1)
- SLCO6A1 (solute carrier organic anion transporter family member 6A1)

Gene list: Organic Anion Transport (GO:0015711)
